Organism: Homo sapiens
Source: Enrichr library Rummagene signatures
Set type: gene sets mined from supplementary tables of open-access papers
Resource: https://rummagene.com/

Labelled up (558):
ABCA1, ABHD11, ABL1, ABT1, ACADSB, ACE, ADAMTS16, ADAMTS18, ADAT2, ADH4, ADIPOQ, ADM, ADRA2A, AIRE, ALDOA, ALPG, ALPI, ALPL, ALPP, ALYREF, AMHR2, ANAPC16, ANGPT1, ANO6, APC,
APCS, APLN, APPL1, ARHGAP27, ARHGAP6, ARHGEF15, ARHGEF19, ARHGEF2, ARHGEF39, ARIH2, ARL1, ARL9, ARPC5, ARVCF, ASB15, ATAD3A, ATAD3B, ATAD3C, ATF4, ATP2B4, ATP5F1B, ATP5MC1, ATP5PO, ATP6V0A1, ATXN2L,
AXIN2, B2M, BACE2, BAIAP2L2, BCL2, BCL6, BDKRB1, BECN1, BGN, BIK, BTC, BTF3, BUB1B-PAK6, BUB3, BYSL, C4A, C4B, C4B_2, CAB39L, CACNB1, CACNB2, CAMK2B, CAP2, CASP9, CAVIN1,
CBX3, CCDC178, CCDC33, CCER1, CCND2, CD14, CD160, CD27, CD4, CD44, CD8A, CDC16, CDC42BPG, CDH12, CDH26, CDK18, CEBPB, CELF2, CELF6, CERS5, CHCHD2, CHCHD2P9, CHRM3, CHST13, CHST5,
CHST6, CLIC1, CNPY2, CNTFR, CNTN6, COL13A1, COL22A1, COL3A1, COL5A1, COLGALT1, COX11, COX17, COX6C, CPA2, CPB2, CRH, CRKL, CRY2, CRYAB, CRYZL1, CSF1, CTAGE1, CTAGE15, CTAGE4, CTAGE6,
CTAGE8, CTAGE9, CTBP2, CXCL5, CXCL6, CYP11B1, CYP11B2, CYP26C1, CYP2A13, CYP2A6, CYP2A7, CYP4B1, DBNDD2, DCAF12, DDR1, DDR2, DDX31, DEFA5, DGKG, DHCR7, DIDO1, DMRTB1, DNAH10, DNAJB12, DOK1,
DTX3L, DUSP6, DZIP1L, ECEL1, ECPAS, EDA, EEF1A1, EEF1A1P5, EFNB2, EGFR, EGR1, EHMT1, ELF4, ENO2, EPC1, EPHA1, EPHA10, EPHA2, EPHA4, ERCC3, ETV5, EXOSC5, EZR, FAABTP, FAM20A,
FAM43A, FANCC, FANCE, FBL, FCER1G, FCGR2A, FCGR2B, FCGR2C, FGF10, FGF2, FGF9, FGFR1, FILIP1, FLCN, FLII, FLT3, FLT3LG, FNDC3B, FOS, FOXA3, FOXN4, FXR1, FXYD6, FXYD6P3, GABBR2,
GALNS, GAP43, GARIN4, GCNT2, GDF5, GGN, GJA1, GJB2, GNA13, GNL1, GORAB, GPBP1L1, GPI, GPR135, GPR25, GPT, GTF2I, H2BC13, H3C13, H3C14, H3C15, HAL, HBZ, HCK, HDAC9,
HDHD5, HIC2, HINT3, HLA-DQA1, HLA-DQA2, HLA-DRB1, HLA-DRB3, HLA-DRB4, HLA-DRB5, HMGA1, HMGCS1, HNRNPA0, HOXA1, HOXD3, HRH3, HSD17B14, HYAL2, ICA1, ICAM1, ICAM2, ID3, IDS, IFNB1, IGFBP1, IGFBP5,
IHO1, IKBKG, IL10RB, IL13RA2, IL17C, IL1B, IL27RA, IL38, IMPDH1, INHA, IRF2, IRF2BPL, IRF5, ISG20L2, ITCH, ITGA11, ITGB2, ITGB5, ITIH1, ITPKB, JCHAIN, KAT7, KCNK15, KIF26A, KIRREL2,
KL, KLF16, KLF2, KLHDC7B, KLK7, LCK, LEF1, LGI2, LIMD1, LMAN1, LMO1, LRP3, LRRC19, LRRC74A, LRRFIP1, LSP1, LTO1, LXN, MAFG, MAFK, MAL, MAP4K2, MAPK1, MAPK3, MAPKAP1,
MAT1A, MAT2A, MAX, MBD6, MBP, MCAM, MDN1, MEOX1, METTL16, MGAT3, MIA2, MMP14, MMP19, MMP25, MMP3, MOV10, MRAS, MRPS6, MSLN, MTCH1, MTCL2, MTG1, MYH9, MYOM3, MYOZ3,
NCKAP1L, NDUFB2, NECTIN3, NEK8, NFAT5, NFKBIE, NFYA, NKG7, NMNAT3, NODAL, NPM1, NPM2, NRGN, NRXN3, NSMAF, NSMCE4A, NUDT16, NUP160, OGDHL, OLFM2, OLFML2B, OR12D1, OR12D2, OR2H2, OR52R1,
OR5V1, OR6N2, OTULIN, P2RX1, P2RX3, PAK6, PAX2, PAX3, PCGF6, PCSK1, PDCD4, PDE1B, PDE4DIP, PDE5A, PDGFB, PDP1, PDZRN3, PEA15, PELI1, PGR, PHB1, PI4KA, PIP, PKD1L2, PKLR,
PLA1A, PLA2G12B, PLA2G2E, PLA2G4D, PLAAT5, PLCB3, PLCG1, PLEKHG2, PLXNC1, PMP22, POLDIP3, POLR1G, POU2F2, POU6F1, PPARA, PPIB, PPP1CA, PPP3CB, PRDM13, PRDM14, PRDX1, PRDX2, PRG2, PRIM2, PRKACB,
PRKG1, PRSS36, PSMB7, PSMC3, PTEN, PTGIS, PTH1R, PTN, PTPN18, PTPRN, PVR, RAB11FIP4, RAB14, RAB37, RALGDS, RASGRP1, RASIP1, RASSF3, RBM6, RBMS2, RCC1L, RELA, RER1, RFX5, RGS18,
RHBG, RHOV, RING1, RNF114, RP2, RPL23, RPL24, RPL27A, RPL30, RPL31, RPL5, RPRM, RPS13, RPS14, RPS18, RPS21, RPS23, RPS25, RPS26, RPS26P11, RPS6, RRAD, RRAS2, RSPH9, RUFY2,
SARM1, SCAMP1, SCARA5, SCARF2, SCN10A, SCN8A, SDK2, SERPINC1, SFT2D2, SH3GLB1, SI, SKI, SLAMF9, SLC10A1, SLC16A5, SLC22A7, SLC23A1, SLC24A4, SLC25A11, SLC2A9, SLC30A3, SLC41A1, SLC5A2, SLC7A2, SLC9D1,
SLCO4A1, SMAD4, SNX5, SOCS3, SOX13, SP3, SPTBN1, SRCAP, SREK1, SRSF6, SSBP4, STAT3, STAT5B, STEAP3, STXBP1, SUPT20H, SVIL, SYN2, SYNCRIP, SYT17, SYT5, SYT7, SYTL1, TACR3, TAFA3,
TAMALIN, TBATA, TBL1X, TBL1Y, TCP1, TEKT2, TEX11, TEX13B, TF, TFEB, TGFB2, THY1, TIMM50, TIMM8B, TINCR, TLX3, TMEM95, TNC, TNFRSF1B, TNK1, TNS4, TOP1, TOP1MT, TRIM13, TRPC6,
TUBB, U2AF1, UBA1, UBA52, UBE2I, UBE2K, UBE3B, UTRN, VDR, VEZF1, VIM, VPREB1, VPS13C, WAC, WBP1L, WDR62, WNT3A, WWC2, YBX3, YY1, ZAN, ZAR1, ZC3H11A, ZC3H11B, ZFX,
ZNF22, ZNF23, ZNF367, ZNF646, ZNF664, ZNF697, ZPLD1, ZZZ3

Gene list: PMC3515772-11481 2012 9409 MOESM1 ESM.xls-AD Vs MS-Up-regulated Genes In AD And MS
Study: PMC3515772
